osteoporosis
Homo sapiens, Harmonizome dataset GWASdb SNP-Phenotype Associations

Reduction of bone mass without alteration in the composition of bone, leading to fractures. Primary osteoporosis can be of two major types: postmenopausal osteoporosis (OSTEOPOROSIS, POSTMENOPAUSAL) and age-related or senile osteoporosis. (Experimental Factor Ontology, EFO_0003882)

Link: http://jjwanglab.org/gwasdb/gwasdb2/gwasdb2/go_trait/HP:0000939
Set type: phenotype
Association: gene-phenotype associations by manual GWAS curation
Measurement: genetic association by data aggregation from genome-wide association and other genetic association studies

Genes (19):
NRCAM, ALDH7A1, FTCDNL1, COL4A2, MECOM, RAP1A, TBC1D8, AKAP6, OSBPL1A, SOX6, DOK6, TNR, MCM8, PIGZ, WDFY4, TBC1D22A, EEF1DP3, LIN28B, LRP1B
